# Mouse Motor Cortex-cluster-Sncg+ Col14a1+ GABAergic Neuron

Organism: Mus musculus
Source: Enrichr library Azimuth 2023
Set type: marker genes of a cell type
Resource: https://azimuth.hubmapconsortium.org/

Genes (9):
Adarb2, Cadps2, Cdh6, Cnr1, Col14a1, Erbb4, Megf10, Npy, Sncg
